ZBTB49 (zinc finger and BTB domain containing 49)
Homo sapiens, ChEA3 tissue library, adipose

Content: genes co-expressed with the factor in samples of this tissue

Co-expressed genes (300):
PMF1-BGLAP, CANX, CATSPER3, ARPC4-TTLL3, AC002985.3, HSF2BP, NT5C3AP1, YWHABP2, RP11-1365D11.1, VASP, RPL28, MPO, RP5-874C20.8, RP11-169K16.8, DHX40P1, EPX, RP3-369A17.6, RNF183, WFDC9, LYLDT1, CTD-2026G22.1, C6orf118, MAEL, RIBC1, SPEM1,
PRRG2, CHURC1-FNTB, PYDC1, TCN1, MROH2B, RBM11, C8G, KRT17P5, RASAL1, RPS16, APOBEC3H, TSKS, ZNF222, CPSF4L, GABRD, GMDS, ZIM2, LIPT2, VWA2, GFRA3, TRPC3, GAL3ST1, TRAIP, NLRP6, ART5,
SH2D2A, FCN3, TBATA, NAE1, AC074141.1, GYPA, MTMR14, AQP7P3, SDCBP, RHOC, ZHX1-C8orf76, AC002310.11, YBX3, LRRC23, ABLIM2, RBAK-RBAKDN, PSME1, HAUS8, S100A6, CXCL13, INMT-MINDY4, CEACAM5, NSMCE1, PTPN5, TLE6,
LENG1, SNRPD2, ZNF622, CCNP, EIF1, MTCL3, AIRE, SAAL1, CCDC47, SMIM5, PKIG, ELL3, CCDC62, PIWIL4, ZMAT2, SHLD1, SLC8A3, CFAP65, TMIGD3, PES1, LRRC56, ALDH3A1, GTF3C6, AC008074.1, MAT2B,
LY75-CD302, CFAP61, RSPO2, TMEM59, KIF17, SH2D4B, PLEKHA4, SPAG7, USP39, SPMIP6, ETV7, RHOA, TNNT3, ZFP69, KRABD1, ADAMDEC1, CFAP20DC, TMEM39B, APOC3, LOC102724594, IGLV8-61, PRPF4, ZNF833P, CDKN3, ZNF223,
ZSWIM5, ZNF576, SWSAP1, PCSK4, OIP5, LIN9, PRCC, RP11-343C2.11, BATF, AC068533.7, DRP2, LAMTOR2, OVGP1, FIP1L1, ZNF30, CFAP57, CATSPER2P1, EBF4, PCGF2, ZNF143, SSRP1, S100A2, FUBP3, DHRS13, PPIB,
ZNF530, PSMC3IP, RAP1A, MAGOH, CTD-2583A14.10, SYS1-DBNDD2, PRMT1, PARN, TOP1MT, CD177, STX4, TDRD1, ZNF670, TERF2, GORASP2, IL34, CCDC163, DCPS, VRK1, LYPD3, THOC6, ZFP37, SKOR1, DLGAP3, KHK,
WDR83, SAE1, CREB3L4, RAD23A, NCAPH2, MAPKAPK2, ZNF764, TRAF3IP2, MPP2, SELENOS, ZNF852, P2RY2, ABC12-47964100C23.1, CHD4, AKAP8, TOR1AIP1, CCDC15, INTS14, PARD6A, MAP7D1, FSAF1, TOE1, INTS9, AURKC, RP11-793H13.10,
THRAP3, NHEJ1, BST2, WNK3, LAMC3, CRACDL, HYLS1, ARHGEF19, NSMCE2, TCFL5, PHOSPHO2, ZNF823, SLC4A1AP, TMEM219, DNTTIP1, BUD31, SAXO4, USP11, ATP6V0C, MIER1, NYAP1, DNAAF11, TFPT, PEX11G, CDK20,
ZSCAN20, MTM1, AK7, MPHOSPH6, FDXACB1, MRPL17, DYRK4, TESC, DDRGK1, SLC35D2, ADM, KEAP1, ZNF34, GOLGA8K, UBE2F, ZNF502, RP11-578F21.6, RPGR, ZNF346, TTLL11, GEM, SMAGP, TAC1, MRPS22, DDX23,
TTLL10, MYH9, RTN2, ZDHHC1, ZNF18, ASB9, CCNE2, TG, CCNB1IP1, SGF29, AGMO, NRAP, RALBP1, AIMP1, RFXANK, SPA17, NT5M, SAFB, KRT77, RMC1, BMX, KDM1B, PRUNE1, DBNL, SF3B2,
PCGF1, MSANTD3-TMEFF1, CD1D, NUBP1, NAP1L4, VCP, HHAT, ZNF846, RBM34, UROD, ZNF221, PRPH, TDRKH, COP1, WASHC3, MDH1B, TMEM40, QNG1, ANP32B, BCL2L12, PDRG1, HTRA2, C11orf52, NSL1, ADGRF2P
